Organism: Homo sapiens
Source: KEA3, STRING.bind library
Content: physical partners from STRING

Interacting proteins (46):
- A1BG-AS1 (A1BG antisense RNA 1)
- AGO1 (argonaute RISC component 1)
- AGO2 (argonaute RISC catalytic component 2)
- AGO3 (argonaute RISC catalytic component 3)
- AGO4 (argonaute RISC component 4)
- BIRC6 (baculoviral IAP repeat containing 6)
- CASK (calcium/calmodulin dependent serine protein kinase)
- CLP1 (cleavage factor polyribonucleotide kinase subunit 1)
- DAB2IP (DAB2 interacting protein)
- DGCR8 (DGCR8 microprocessor complex subunit)
- DHX9 (DExH-box helicase 9)
- DICER1 (dicer 1, ribonuclease III)
- DLG5 (discs large MAGUK scaffold protein 5)
- DROSHA (drosha ribonuclease III)
- ERN2 (endoplasmic reticulum to nucleus signaling 2)
- GRID2IP (Grid2 interacting protein)
- HSD17B10 (hydroxysteroid 17-beta dehydrogenase 10)
- HSPA5 (heat shock protein family A (Hsp70) member 5)
- IGDCC3 (immunoglobulin superfamily DCC subclass member 3)
- LNX1 (ligand of numb-protein X 1)
- MAGI3 (membrane associated guanylate kinase, WW and PDZ domain containing 3)
- MAP3K5 (mitogen-activated protein kinase kinase kinase 5)
- PATJ (PATJ crumbs cell polarity complex component)
- PDZD2 (PDZ domain containing 2)
- POP1 (POP1 ribonuclease P/MRP subunit)
- POP4 (POP4 ribonuclease P/MRP subunit)
- POP5 (POP5 ribonuclease P/MRP subunit)
- POP7 (POP7 ribonuclease P/MRP subunit)
- PRKRA (protein activator of interferon induced protein kinase EIF2AK2)
- PRORP (protein only RNase P catalytic subunit)
- RACK1 (receptor for activated C kinase 1)
- RPP14 (ribonuclease P/MRP subunit p14)
- RPP21 (ribonuclease P subunit p21)
- RPP25 (ribonuclease P/MRP subunit p25)
- RPP30 (ribonuclease P/MRP subunit p30)
- RPP38 (ribonuclease P/MRP subunit p38)
- RPP40 (ribonuclease P/MRP subunit p40)
- SGK3 (serum/glucocorticoid regulated kinase family member 3)
- TARBP2 (TARBP2 subunit of RISC loading complex)
- TRAF2 (TNF receptor associated factor 2)
- TRAF6 (TNF receptor associated factor 6)
- TRAF7 (TNF receptor associated factor 7)
- TRMT10C (tRNA methyltransferase 10C, mitochondrial RNase P subunit)
- TSEN2 (tRNA splicing endonuclease subunit 2)
- TSEN34 (tRNA splicing endonuclease subunit 34)
- TSEN54 (tRNA splicing endonuclease subunit 54)

Kinase: ERN1 (endoplasmic reticulum to nucleus signaling 1)
